Organism: Homo sapiens
Source: Enrichr library Azimuth Cell Types 2021
Set type: marker genes of a cell type
Resource: https://azimuth.hubmapconsortium.org/

Genes (12):
SELP VWF CPE C7 TGM2 SLCO2A1 ACKR1 LIFR PLA1A PRSS23 SRPX PTPRB

Gene list: Vein UBERON0001638
